Organism: Homo sapiens
Source: Harmonizome dataset DepMap CRISPR Gene Dependency
Set type: cell line
Association: gene-cell line associations by sensitivity of cell line to gene knockdown
Measurement: relative cell proliferation

Genes (1894):
EMD, AVL9, FMN1, OR5D14, HOXA1, FGF5, TYW5, ADRB2, TPGS2, CFAP90, PECR, GABBR1, URGCP, PCTP, RNF130, SLC67A2, TYW3, VILL, PIK3IP1, FAM209A, TMEM169, ATPSCKMT, IFT22, ELAPOR2, MAGEA8,
IDS, POU1F1, TMEM243, HERPUD2, MATCAP2, HNRNPDL, ZMYM5, CCNJL, GPBAR1, GABRP, ZNF333, SEMA4F, NIPSNAP1, LSMEM1, STX19, EIF1B, RC3H2, CSAG1, TTC17, TTC39C, METTL25B, TMEM140, AMBP, CRYGA, CNGA2,
CCR6, PPIL3, GLT8D1, RBM38, HTATIP2, VIL1, DNAAF2, NAGK, COA1, ZNF394, MINDY3, MPP1, TMEM116, NSDHL, PRRC1, IRF1, VIPR1, C3orf52, SLC44A1, IMPACT, ARF5, SYCP2, LANCL1, ITGB8, H1-0,
SLC30A4, TMBIM1, HCRTR2, TIGD6, TOM1L1, ABHD3, ADIG, SCNN1B, CCDC13, NAP1L3, NR2F6, IFRD1, ESYT3, GPR149, CRYZ, DBNL, C22orf23, DBI, MACROD1, PNKD, CTLA4, KLRG2, GALNT12, SPMIP4, ABHD10,
RNF138, TMEM237, POLM, BAG1, IFIH1, RUFY2, HELQ, PAX2, CDC25C, C1orf35, TSLIG3A, TMEM109, WEE2, FBXO9, MCEE, FKBP14, COL4A4, SELENOS, CXorf66, KIAA1328, CREB3, ROPN1L, PHYHIPL, ABCB6, PILRB,
MTFR1L, CNPY4, TMED1, PABPC1L, SLC23A3, GK5, FASTKD3, ACBD6, ACOX3, DNAJB9, FKBP3, TXK, ATPAF1, ZIC3, FOXRED2, MAIP1, BRI3BP, CBY3, SMIM29, PI4K2A, ASTN2, C2orf69, CATSPER2, STRN, TMEM115,
BDH2, CLTB, VSIG10L, PLXDC1, MDP1, OR9A4, TRIM52, ALKBH3, TMPRSS11B, HNMT, CNRIP1, ZNF672, KCNK15, TATDN3, EMX1, RAD54L, STYK1, ZNF185, CCRL2, ERMN, C5orf22, VAMP8, PTH2R, PCGF6, NAT8,
POLH, OXNAD1, SRI, TEC, RUFY1, ZNF789, KIAA1191, TMIE, UBXN4, CD68, LRWD1, TRIOBP, GLUD1, TMED7, LRRC75B, THAP6, PROS1, SH3PXD2B, MKS1, DNAJB1, FNIP2, SMIM18, ZNF142, PDIA4, GNPDA2,
RNF170, PGBD2, NAA60, H1-10, CRH, TRMT61B, HBP1, WDR54, COXFA4L3, IQCH, UFSP1, GSTO1, GRID2, LKAAEAR1, GDPD1, SPRY2, RCHY1, SDCBP, RASA4B, FBXO36, SIGMAR1, YWHAB, SEBOX, BTG2, L1CAM,
OPRL1, BCL2L13, HPS6, IGFN1, TSN, MS4A5, IL17RA, ACCSL, IL18BP, SPR, RSPH6A, XG, PLSCR1, FKBP2, SLC22A5, TRPT1, TMEM130, RAB12, RAB19, ZBTB49, GPR150, HMOX1, TRAPPC3L, SHPK, ACADL,
ZNF24, SMPD2, PLOD3, SERPINE2, TAF4B, GPC3, PUM2, CLEC4D, GUCD1, FAM209B, RNF216, DEDD, SLC35E1, SIGLEC10, NAXE, TAS2R40, GBA1, PVRIG, MAGEA6, PPIP5K1, JUND, STRA8, ATXN7L1, MRFAP1L1, ALKBH4,
ZNF503, PHACTR3, NME8, LCA5L, ATXN7L3B, CIITA, DUSP19, IQCF1, EGR4, HEPACAM2, CGGBP1, BLOC1S2, OBSL1, PCOLCE, PEX39, BLTP3B, ARC, SPATA18, SLC37A3, TYW2, UBL4A, LAMB1, EPS15L1, ZNF398, CCDC71L,
CREG1, CLEC4M, AP4M1, GMFB, GLP2R, CYP2U1, OTULIN, TAS2R8, EMC9, CTBS, NAP1L5, ZFYVE1, IRF3, LCK, ROCK1, ARL6IP6, ERICH6, SLC9A9, RETSAT, PTX3, SNCG, NXPE3, OTUD4, PAQR4, UIMC1,
CDHR1, RBM45, KCNMA1, ACTL7A, CLEC18A, ISOC1, ZNF425, VAPB, APOBEC2, TRMT44, DMD, ANKRD16, ALKBH5, AMBN, FMR1NB, CRHR2, SCTR, OTC, ARRDC2, TOMM40L, OCEL1, KLHL28, NOL4, TOR3A, PRRG3,
GSK3A, AVEN, PCDHB5, ALKBH2, CCDC190, VPS13A, ZNF200, FAP, IGFLR1, CLK1, ALDOB, N4BP2L1, CDC14A, SCGN, DNAAF19, CXCL8, FAM241A, PRMT3, CAST, PPIF, TLCD3A, CZIB, ZBTB43, FATE1, CES2,
CCSER1, TMEM87A, IRF9, DERA, FCRL3, ZNF326, XTBD1, KLHL9, MYL3, MYO6, RAP2B, ADAM20, ZCWPW1, MAP1LC3C, DCANP1, GALT, PANK3, GDE1, PLA2G4C, LENG9, CDK15, TMEM9B, ALMS1, STYXL2, MAGEC2,
STX10, NIPSNAP3A, MFSD1, RASGRF1, ZNF445, FAM177A1, RABAC1, DIABLO, OCSTAMP, NDP, NEIL1, FAM221A, APBB3, RELL2, VWCE, TSTD2, HOXA5, SYCE2, NRG2, PPFIBP1, TPH2, SLC11A1, SPRY4, MX2, PHF19,
ADGRE2, BIN1, PDHX, POFUT3, NEK4, TMEM177, GABRE, CCN1, RP2, ZUP1, DKK2, STMND1, IAH1, ALK, ZSCAN21, TCIM, DGCR6L, LRRC25, ZNF787, IDE, HMCES, PUS7, TTYH1, SLC35D1, MAMDC2,
CHST10, NCBP3, SELP, SAAL1, CCNI, COQ9, PDC, ZNF746, REST, RMC1, RNF19B, RIC3, DUSP4, GALM, OPTN, LMTK2, RIGI, TRAM1, PRUNE2, DNAJC12, MDH1B, TMF1, NSMAF, KCTD3, TSPYL4,
BEX3, AGBL5, ORAI3, ZBTB34, PCDHA7, ANKRD33B, EOLA2, PBK, CD40, DRC2, SH3BGR, DHRS1, SLC39A13, ARAF, BAMBI, YIPF7, ALDH6A1, USH1C, FAM111A, SLC25A42, IL9R, SCMH1, NDUFAF2, H4C2, PNRC1,
RHBDL1, PIGM, TTC32, GNPDA1, FAM219A, KHK, ZNF512, SENP1, CASP7, PRKAB2, SLC35F5, PMS2, ZNF304, FUNDC2, CARD10, BACE1, C19orf44, NAA11, COX7A2L, STK16, C19orf67, PGPEP1, TTC9C, RBL2, CAPZA2,
ANKS6, RFXANK, DNAH9, KLRG1, CNTF, SPINDOC, TMEM229A, P3H1, WASF1, SLC17A9, EIF4EBP2, NAPRT, LYZ, MTURN, CSKMT, GRIN2D, DTNBP1, CD200R1, CCL20, SMKR1, CMBL, TRIM38, TRAF6, ATG10, TMEM217,
HENMT1, SERINC1, RNF14, TCFL5, GOLGA2, PRR4, NUDT12, CUZD1, ZNF624, EFCAB11, TMEM221, CFAP119, WNT3A, DLK2, BRMS1L, C8orf76, MIMS2, ACADM, VPS37B, ICAM3, MACROH2A1, UBXN2B, ZMYM4, ELMOD3, ARL13B,
OPN4, CCNT2, CGRRF1, RAB26, PPP4R3B, GPR142, DRC10, GLMP, PRG4, LORICRIN, PARD6G, DTWD2, EID2, PRADC1, PCSK9, C8orf82, CKLF, TMEM139, TMEM107, C1orf105, GNG13, NF2, CCDC66, ACTL9, RASL11B,
GAS1, FBXO33, PMM1, SLC18A1, BOD1, PAQR3, FHIP2A, RBPMS, OAZ1, CELF5, SYPL2, AFAP1L1, ENOPH1, REX1BD, CRYZL1, LAPTM4A, SH3GLB2, CEACAM4, SPZ1, TECPR1, AZIN1, CKAP2, DDIT3, FXYD5, SALL2,
SLC50A1, SIDT2, SETX, VCPKMT, HRH4, BCKDHB, MPC2, PGLYRP1, PTPRZ1, COMMD8, PCBP4, GPHA2, TSPAN31, HMMR, PNLIP, GPAT3, HPS4, PLAC9, MGAT2, PINK1, C4orf46, KCTD15, SPATA25, TFAP2C, TBC1D12,
HTR2B, EML6, CFAP144, MOSPD3, ANKRD40, ZDHHC16, SPACA9, ASF1B, SLC27A5, EXO5, SHH, CCL27, NODAL, GPR108, ATN1, RAPSN, H2AZ2, MAST1, SGPL1, KREMEN2, SDF2L1, GLI4, SLC30A7, SLC25A24, NOCT,
EMX2, USP47, BHMT2, SLC15A1, HNRNPA0, OXGR1, PTGES2, PTPN18, SYT14, GCFC2, OR4D6, SAXO6, CGB7, PSME2, SULT1B1, GRAMD1B, VDAC3, PABIR2, HSD17B3, NME5, EFCAB3, IQCN, OSGIN1, P2RY14, DIPK1A,
H2AC21, IGSF6, LRRC24, ZFYVE26, CDK13, ARHGEF17, CEMP1, BCDIN3D, SPACA3, RSPRY1, CLEC2L, SLC9B2, RXFP2, GTF2A1L, SAYSD1, MS4A15, GCC1, ETV3, ERLEC1, PINLYP, GLS2, ZCCHC17, HOXD8, CCNY, KCTD2,
EOGT, ETNK2, TMX1, TNNI1, RNF181, RNPEP, IGSF10, LGALS3BP, LMBR1L, BCKDHA, SERPINB3, MLYCD, SRD5A1, VPS26B, CNGB3, PNOC, ZNF444, HCFC1R1, REEP1, CDKN2AIP, BRAF, SPACDR, DISP1, MRI1, TMCO4,
SCARB1, PAWR, STAR, TRNP1, CIMAP1A, TEX261, CLEC6A, SNX32, ACKR1, ROBO4, CPT2, PEBP1, AP3S2, WDR91, IFTAP, C19orf12, RAD23A, CHAMP1, RAB21, EMC8, ARHGDIA, UNC119, MARCHF4, WDR38, SLC2A4RG,
JMY, MXI1, NECTIN3, LRRC74A, COXFA4L2, CALR, UBR2, NES, CASS4, GPR15, TNFRSF12A, B3GALT5, MMP11, UBXN6, FITM1, ASB6, P2RX3, MRGPRX2, RETREG2, NUDCD2, PSMB8, TMEM200C, XAF1, DNAJB14, MUC1,
A4GNT, HNRNPLL, MSANTD3, CYP2W1, RASL10A, AGFG2, DNM1, SPATC1L, ADGRG7, RFX1, SHFL, FNDC4, EPYC, AK7, RPE65, NT5M, STAU1, CPB1, APPL1, CDK5R2, ZNF277, SHISAL2B, RAD51AP2, RAB32, CNOT12,
ZSCAN16, EEF1AKMT3, EIF4EBP3, ADAMTS9, MAST4, ARL6IP1, FKBP10, DNASE2, XXYLT1, WDR62, HIRIP3, MSX1, B4GALNT1, PLLP, PRR14L, CSHL1, SLC35F2, WHAMM, SH3BP1, PSMD9, CEP78, SLC38A7, TSPAN3, SHISA7, SHCBP1,
LIMK2, RPS6KC1, GID4, CBR3, CHST2, GPIHBP1, FCRLA, ATG4A, FXR2, TRIP11, IL12A, ARHGAP10, NRIP3, STARD5, ZNF850, REXO4, AAK1, EIF4E3, UNC5CL, SPATA13, CSNK2A2, GABRQ, LIMD2, PFKFB4, MFN1,
C5orf15, GRIA4, TBC1D9, ARHGAP9, ZNF655, PILRA, C12orf56, ANKRD27, SLC30A5, WIPI1, CDK5, PRSS12, FCRL5, SSBP4, MBLAC1, SPIN3, DHCR24, CFAP251, ST8SIA4, CCN6, CAMP, IFNA4, GSTT2B, SAMD13, PXMP4,
CDR2, RHBDL2, TESK1, MPZL1, C1orf74, MICB, COMTD1, CYBA, CCDC167, LRRC73, GFPT2, FRMD3, PBDC1, CPS1, WNT10A, DVL2, RCVRN, SUMF2, FAM229B, WBP1L, HBQ1, BAG2, TIGD2, TEKT4, P3H4,
NRM, HTN1, TBC1D23, MS4A8, TIGD7, HLA-DMA, SERINC4, WRAP53, HNRNPUL2, ATP9B, BLOC1S5, OSCP1, ZNF530, RANBP10, DOCK9, NENF, RAC3, TBC1D30, CETN2, FBXL5, SOX10, WDR5B, HACD2, SH3BP5L, OAF,
TM6SF2, RANBP6, ELOVL6, KHDRBS3, PCDHB4, MCFD2, CLPSL2, OS9, TMEM129, PRKAG1, SMYD5, SLCO4C1, TMEM38A, USP13, GSK3B, MS4A14, YDJC, PPFIA3, PLSCR5, LIN7C, GBA2, ABLIM3, ZNF280B, PTCRA, HTR7,
ETV4, MOGS, CLNK, CPNE2, PGBD4, ZNF804B, PRKAB1, TTL, UBFD1, AARD, ENOSF1, PBLD, CACNB4, SIGLEC9, ITM2C, MLLT11, LEP, ARHGAP19, QTRT1, ZNF654, HES7, SERPINB8, CCNT1, TMEM95, HDHD5,
HECA, C8orf33, PGAM2, CLEC4E, F8, MAGEA12, DDX39A, IFIT1, OSTM1, CNBP, SFXN5, SFXN2, ACTN4, FRMD6, GJA9, SNX5, SLC26A5, TXNRD2, CIMIP6, B3GNT6, MFSD11, TMEM134, TSHR, ZNF385A, TROAP,
SEPTIN8, THBS1, ATP6V0E2, SIRT2, CACNA1S, CDKL2, CACYBP, PRDM5, GCH1, CHGB, DSG3, TRAF4, ZNF101, PON2, SLC71A2, TMEM53, UNG, SEZ6, MYLK2, CYP2S1, SLC4A10, GBGT1, CPED1, XKR4, EVA1B,
DENND10, NIF3L1, MS4A10, ZBTB3, INPP1, STK36, RNF139, KHNYN, SMPD4, SLC35E2B, C2orf68, RBM23, PPP1R3D, TPBGL, TMEM59L, CXCL3, ADCYAP1R1, TMEM97, POMK, H4C3, SFR1, MYO1B, METTL25, WDR76, RITA1,
VLDLR, ZCCHC10, CABYR, ZFAND5, SNX3, SGPP1, STX8, PHLDA3, METTL21A, CRYGC, SGPP2, SMIM7, CATSPERG, EBF2, DNAH7, MGST2, MEP1B, CUX1, TUT7, BBS1, ANGEL2, MATK, MCCC2, RDM1, ORM1,
DHTKD1, FAM20C, DAND5, TMEM47, MLF2, STRC, GNG8, NRP1, TRAPPC14, GNG3, H2BC26, ANP32E, RPP25, SOX3, MAT2B, SLC26A6, FAM168B, RIOX2, GGCT, LURAP1, AIRE, DLX5, METTL23, DAGLB, NR2F1,
SPARCL1, XPNPEP1, ENTREP3, KLK11, PLEKHB2, YIPF2, NAGPA, MAPK1, ZNF800, MIF, CYB561, OR1L3, OR4K2, ORMDL1, SARAF, GAN, ST14, BBIP1, SPMAP2L, PKD2L1, ALKAL1, HOMER3, FOXJ2, KRTAP21-3, CASP8,
GGH, HYAL2, PCDHA2, C16orf95, TLCD1, H3C7, OR2A5, TSPAN1, CERCAM, TMEM223, COQ10A, SH2D4A, IFI44L, ISYNA1, CAMK2D, FUT2, DTX4, JAZF1, MXD4, CDK5RAP1, FSTL3, GKN1, PHYH, MRFAP1, BTBD8,
TENT4A, TES, FETUB, HOXC11, ARHGEF28, CHST7, PCDH18, MEMO1, PCCB, PTPN9, HDIP1, ATF1, SETD3, HEBP2, HACE1, ST3GAL3, FSCN1, CDKN1B, IFI35, GUF1, TUBA4A, CLPTM1, HELLS, EOLA1, BOLL,
DHX57, FBXL17, GNAQ, PTPN13, ARHGAP12, CCDC124, BBLN, PSMA8, POGZ, FOXH1, B4GALT2, ARG1, CBLN1, ZNF648, TMEM238, HES2, CADPS2, GMCL1, PHC1, TMOD4, ZFP69B, S100B, RNF175, NHLRC3, CHPF,
PDE6D, STIMATE, ATP1A3, HEATR9, TECR, TRIP12, ANXA2R, SERINC3, ASNS, CRACR2A, ACBD3, PRXL2C, MRGPRX1, WTIP, WDR88, YY1AP1, RRAD, SGTA, MMUT, CREBZF, HOOK3, SEL1L3, H4C16, THAP5, RBM34,
YIF1A, NAA16, FHOD1, ARPC5, MPP7, LCE3A, UBAP2, DEFB132, ZNF446, SAFB2, IP6K2, UBTD2, IDH3B, OASL, RAB2B, DGKA, LRRC10B, NDUFA5, TSSK6, PPP1R27, ZC3HAV1, NEXN, SBSN, FOXB2, ZMYM2,
STAT1, ZBTB7C, AGBL3, LRIF1, DEFB131A, AP3M2, PDP2, HEPH, C2orf80, CYP2E1, TPPP3, ILDR2, HOXD13, MIEF2, SETD6, UBE2V2, C9orf43, TMED3, CCDC24, SCN10A, CLDN18, NIPAL3, TMUB1, USP33, FUCA1,
IHH, VEGFB, SPOCD1, WNT16, KBTBD4, TMEM214, GAPT, HADH, TNIP3, MMP23B, GRM3, REG3G, ATL3, MOB1A, CNIH1, FMC1, OR4D10, ETFDH, CEP57L1, PALB2, GMPR2, ALDH1A1, YWHAG, MYDGF, NAPEPLD,
COMMD6, OR6C4, YPEL1, GCSAM, PAX1, ZNF831, SDHAF4, EPX, ACHE, RAB39B, SAC3D1, GFRAL, PRKAR1B, SMARCD2, SPATS1, BOC, B3GNT1, CRELD2, LAPTM4B, SUCLG1, GMFG, FBXO30, OR9G1, SELENOW, CUX2,
UBE4A, SLC14A1, ZNF346, ZNF41, MTFP1, IFIT5, CEP112, FGF10, TASL, NT5C, MGAT4B, COMMD10, ABHD15, QDPR, HAP1, TM2D2, MPLKIP, POLQ, CATSPERE, GLO1, C9, PFDN4, TCTN1, VTN, HCAR3,
CSF2, SHISA4, ZNF224, ATP8A2, LRRC8D, CISH, FA2H, DNAH5, ZNF638, SLC25A36, SEC24A, ARL2BP, APOL2, DUSP12, PIGY, TLNRD1, EFNA4, OARD1, SGK1, H2BC18, TM9SF1, PEA15, BAIAP2L1, PHF7, RTP1,
TMPO, WWC1, CDK3, TMT1B, LPGAT1, MARCHF9, FKBP15, AACS, AVIL, ALS2, AKAP10, RNF7, MAPK1IP1L, HPX, CCDC184, CYB561D2, BLOC1S4, DDR2, TSPYL2, KLF14, OR5D18, DDIT4L, HOXD11, RHPN1, BACE2,
GLRA1, NHEJ1, NET1, CIDEB, VAMP7, PIGS, SLA, THSD1, PAQR8, UBAP2L, ZC3HC1, CNOT8, NRP2, ASF1A, PAGE4, HELT, JPT1, PEF1, HPS1, LASP1, JOSD1, ACP6, CCL19, SLC16A13, GUSB,
CFAP69, SPAG6, DESI1, PTPN5, POU6F2, NMS, LSAMP, INHBE, SETD4, MIB1, PRMT2, ZNF587, TRIM61, C19orf84, TMEM235, PRAF2, MORC3, CD320, PCMT1, RHBDD3, DMRT2, CHAC1, PLCXD2, KRT27, SOX18,
DDX43, MCOLN2, TOR1AIP1, BRMS1, GAA, C12orf57, CHMP4A, ZNF14, ABHD14A, C22orf39, SLC12A9, HOXB9, ATP5MC1, RPS6KA5, ZNF250, SFTPB, NR0B2, OR2W1, HSPH1, HELZ2, DPP9, SLC25A18, RWDD2B, GON7, DNAJC1,
GMIP, ZDHHC5, RANBP9, PGBDF, FHDC1, BAZ1B, TNNI3, RSRC2, CTDSPL, HADHB, IFI44, TMEM185B, CFAP100, PAQR6, IRF2BP2, FBXW12, DNAJB2, CCDC137, TMEM91, CNIH2, ARMC10, SLC16A9, SLC16A10, UQCC3, GPX2,
DDN, PARP2, FABP12, SLC1A7, FAM76B, MFSD6L, GABBR2, AGTRAP, ETHE1, LIN7B, IDI2, HDAC7, MS4A2, HIBADH, CCDC198, MAP3K7CL, SULT2A1, DPYSL3, SMPD1, RNASE11, CCDC121, HTRA4, RPS6KA4, TAS2R38, SLC22A4,
HYI, IRF2BPL, FKBP11, ALDH7A1, NSUN6, MAGEA1, ATXN7L2, ELL3, ZSCAN20, MREG, TTLL11, RHOT1, SLC9A4, KLHL31, SFRP2, PUS10, LMBRD2, ZSCAN29, GCDH, PDE6C, MTARC2, TRIM23, RGS21, CCM2, ZNF493,
C3orf38, ZNF449, SLC43A1, LTBP3, STRN3, SMG8, BTN1A1, CEP170, MAP1LC3A, BSPRY, ENAM, APH1B, DRC3, C6orf141, TRAK2, ZNF687, ZNF692, PATL1, ATP23, TRPC4, CRY1, CCNG1, PLA2G4A, HMGXB4, NT5C2,
FLRT3, PPP1R1A, GPANK1, C3AR1, S100A11, FCRL4, PIK3C2A, TDRD12, PPP1R16A, ZNF474, C19orf73, CIZ1, MMADHC, CES3, KIF24, TEPSIN, MTHFS, OR11H4, ESCO1, GALNT4, ZNF695, SNAP29, ZNF783, DPY19L4, TMEM106A,
CRYBB3, OPN3, PLEKHA3, MORN4, ATP2B4, CLCA2, SCAMP5, PHLDA1, MPV17L2, C6orf62, HHATL, P2RY1, CCL26, SCPEP1, CCDC80, TPM3, RILPL1, SCCPDH, NIT1, DPY19L2, B4GALT6, ABCA8, CD34, PFKFB2, KIAA0586,
TMEM263, ST7L, ZNF106, DNER, OR9A2, CLRN2, CAAP1, CALCRL, GIGYF1, CEMIP, BCL10, IFT57, NSD1, DNAJB12, MAPK15, SMG9, DYNLT3, ACRV1, OSTF1, GPR63, CLMP, SCD5, SRD5A3, PCCA, TTC28,
COX6A2, GIPC1, NUDT15, ARHGEF1, ARFGAP2, SYT2, NFU1, ABCB10, ZNF580, TAOK1, PRKRIP1, IL32, TFEB, BAD, AKAP7, NUDT22, P4HB, CHURC1, PHYKPL, ARLN, FSCN3, RGL4, SCNM1, TSFM, CCN4,
CS, SERPINA4, KRTAP11-1, DYNLT1, THAP9, PTTG1, PHKG2, SLC29A4, PLCD4, ZNF205, SLC31A1, CCDC74A, CD276, RBFOX3, CCDC191, PANX1, IFI30, ZNF211, AIM2, PIKFYVE, C1orf50, ARMC6, BET1L, PHPT1, SSX2IP,
SRA1, FN1, MOGAT3, GSDMB, CXXC4, SLC25A34, KCNIP3, ZNF549, BCAS4, ADRA1B, C6orf58, SLC22A23, SERHL2, BID, ETFB, H4C5, GRM7, RAB3A, DNAJC4, C4orf33, CIROZ, HJV, SRARP, EIF2AK2, PODXL,
KCNK18, SWI5, SPHK1, ADAT1, TMEM215, TIPE3, ANKRD13C, FAM193B, HIP1, RDH12, KRTAP13-4, MUS81, PKHD1L1, HNRNPD, CLUL1, TAS2R3, SNX10, MTFR2, TRMO, CA11, ARHGEF5, SCG5, SH2B1, FER, FANCM,
CYBB, SNTB2, SKI, KLHL7, DHRS11, FBXO21, ZNF777, SEPTIN11, TMPRSS11A, SERPINA9, PNLDC1, PSORS1C2, PCDHB8, SLC2A3, ATRNL1, ACTMAP, GRB14, ALKBH7, TMEM176B, MRS2, UBE2D1, FYRD1, SIGLEC15, CCDC15, ZSCAN32,
FUCA2, RHOU, CTH, NIBAN1, RNF222, ANKRD54, RP1, ATXN2, OGG1, DENND5A, CYTH4, LONP2, GSPT2, HABP2, MYG1, BEND6, BMP7, GPR137C, LRRC75A, NEUROG2, HTR6, SIRAL1, DTNA, MANSC4, COMMD9,
ATP10D, NBN, IGHMBP2, SREK1, LRP3, UCHL1, PTBP3, TLR3, XYLT2, ACADVL, HSPBAP1, FSIP2, ARSK, WRNIP1, TSPOAP1, CRACR2B, GATAD2A, HM13, TMEM38B, TLX1, PDCL, SEL1L2, MKRN1, OR2C1, PPM1G,
ZIK1, GPAA1, PCDHGC3, ZBTB22, ITPRIP, OTOF, CBY1, GRK3, FBXW9, NFATC2IP, PEX1, AEN, CHRNA7, CORO1B, PSMD5, MCU, CSH2, KATNAL1, THUMPD2, PRR29, IGFBP6, CSRNP2, ARSB, GPRIN1, USP43,
R3HDM2, CYP2C19, ZBTB33, ZNF3, LHFPL7, BAHD1, MPHOSPH8, NEK10, ETV3L, ZNF778, HAPLN4, HTR1D, HLA-DQA1, ITGA2B, LARGE2, FGF13, CFAP299, VPREB3, DAZAP2

Gene set: HS695T
Melanoma cell line (Cancer Dependency Map)
Link: https://depmap.org/portal/cell_line/ACH-000799
